Disease: osteogenesis imperfecta type 5
Species: Rattus norvegicus
Database: Rat Genome Database disease ontology annotations
Description: An osteogenesis imperfecta that has material basis in mutation in the IFITM5 gene on chromosome 11p15.
Identifier: DOID:0110344
Synonyms: IFITM5-RELATED CONDITION; OI5; OI, TYPE V; osteogenesis imperfecta type V
Parent terms: is a autosomal dominant disease; is a osteogenesis imperfecta
Evidence codes: ISO sequence orthology; ISS sequence or structural similarity

Genes annotated directly (2):
- Ifitm5 (interferon induced transmembrane protein 5): ISO from CTD; ISO from OMIM; ISO from ClinVar PMID:24293101; 1 more
- Suco (SUN domain containing ossification factor): ISS from MouseDO
